Organism: Homo sapiens
Source: KEA3, Cheng.PPI library
Content: binding partners compiled by Cheng and colleagues

Interacting proteins (36):
- PLA2G4A (phospholipase A2 group IVA)
- RPA1 (replication protein A1)
- STAT3 (signal transducer and activator of transcription 3)
- MDFIC (MyoD family inhibitor domain containing)
- NR3C1 (nuclear receptor subfamily 3 group C member 1)
- H2AC25 (H2A clustered histone 25)
- GPRASP2 (G protein-coupled receptor associated sorting protein 2)
- FN1 (fibronectin 1)
- RELA (RELA proto-oncogene, NF-kB subunit)
- STAT1 (signal transducer and activator of transcription 1)
- EIF4EBP1 (eukaryotic translation initiation factor 4E binding protein 1)
- MAPK11 (mitogen-activated protein kinase 11)
- H2BC26 (H2B clustered histone 26)
- BAD (BCL2 associated agonist of cell death)
- ALG8 (ALG8 alpha-1,3-glucosyltransferase)
- MBP (myelin basic protein)
- HMGN1 (high mobility group nucleosome binding domain 1)
- NR4A1 (nuclear receptor subfamily 4 group A member 1)
- ATF1 (activating transcription factor 1)
- CEBPB (CCAAT enhancer binding protein beta)
- HSPB2 (heat shock protein family B (small) member 2)
- H1-5 (H1.5 linker histone, cluster member)
- TH (tyrosine hydroxylase)
- CREBBP (CREB binding lysine acetyltransferase)
- ETV1 (ETS variant transcription factor 1)
- MAPK14 (mitogen-activated protein kinase 14)
- ATF2 (activating transcription factor 2)
- EP300 (EP300 lysine acetyltransferase)
- MAPT (microtubule associated protein tau)
- IL17RB (interleukin 17 receptor B)
- CSNK2B (casein kinase 2 beta)
- H4C1 (H4 clustered histone 1)
- YWHAZ (tyrosine 3-monooxygenase/tryptophan 5-monooxygenase activation protein zeta)
- TXNDC11 (thioredoxin domain containing 11)
- H3-4 (H3.4 histone, cluster member)
- CREB1 (cAMP responsive element binding protein 1)

Kinase: RPS6KA5 (ribosomal protein S6 kinase A5)
